MP_ABNORMAL_GONADOTROPH_MORPHOLOGY
Mus musculus, MSigDB 2026.2.Mm, Mammalian Phenotype Ontology

any structural anomaly of the anterior pituitary cells that can produce both follicle stimulating hormone (FSH) and luteinizing hormone (LH)

Exact source: MP:0008325

Members (15):
Nr5a1, Lhx4, Prl, Fshr, Kl, Anxa1, Otx2, Pitx2, Nsmf, Lhx3, Pitx1, Smpd3, Drd2, Wnt4, Irs2
